# PMC10011543-41419 2023 5707 MOESM4 ESM.xlsx-genes With Unique InDel-F5-Pneo-r CIC-1n H-R CIC

Organism: Homo sapiens
Source: Enrichr library Rummagene transcription factors
Set type: gene sets mined from supplementary tables of open-access papers
Resource: https://rummagene.com/

Genes (106):
- MYO15B (myosin XVB)
- OR52D1 (olfactory receptor family 52 subfamily D member 1)
- SNAP91 (synaptosome associated protein 91)
- ANKRD17 (ankyrin repeat domain 17)
- ARL14EP (ARF like GTPase 14 effector protein)
- DTNB (dystrobrevin beta)
- PCLO (piccolo presynaptic cytomatrix protein)
- GATC (glutamyl-tRNA amidotransferase subunit C)
- TRPC1 (transient receptor potential cation channel subfamily C member 1)
- OPN1SW (opsin 1, short wave sensitive)
- CNRIP1 (cannabinoid receptor interacting protein 1)
- MFSD12 (major facilitator superfamily domain containing 12)
- PTPN4 (protein tyrosine phosphatase non-receptor type 4)
- TPMT (thiopurine S-methyltransferase)
- TNRC6A (trinucleotide repeat containing adaptor 6A)
- SSBP4 (single stranded DNA binding protein 4)
- AP5Z1 (adaptor related protein complex 5 subunit zeta 1)
- REEP5 (receptor accessory protein 5)
- HOMER2 (homer scaffold protein 2)
- CLCNKB (chloride voltage-gated channel Kb)
- KANK3 (KN motif and ankyrin repeat domains 3)
- SMPDL3B (sphingomyelin phosphodiesterase acid like 3B)
- EPO (erythropoietin)
- HTATIP2 (HIV-1 Tat interactive protein 2)
- ALDH5A1 (aldehyde dehydrogenase 5 family member A1)
- WDHD1 (WD repeat and HMG-box DNA binding protein 1)
- FBXL6 (F-box and leucine rich repeat protein 6)
- INTS9 (integrator complex subunit 9)
- MUC3B (mucin 3B, cell surface associated)
- MRGPRX2 (MAS related GPR family member X2)
- NRTN (neurturin)
- PTEN (phosphatase and tensin homolog)
- GLYR1 (glyoxylate reductase 1 homolog)
- LYRM4 (LYR motif containing 4)
- THUMPD1 (THUMP domain 1 NAT10 acetyltransferase adaptor)
- COG7 (component of oligomeric golgi complex 7)
- PDGFC (platelet derived growth factor C)
- F13A1 (coagulation factor XIII A chain)
- MICAL1 (microtubule associated monooxygenase, calponin and LIM domain containing 1)
- SEPTIN7 (septin 7)
- ITGAX (integrin subunit alpha X)
- ANXA10 (annexin A10)
- WBP11 (WW domain binding protein 11)
- BMP15 (bone morphogenetic protein 15)
- GADL1 (GAD like acidic amino acid decarboxylase 1)
- ACTN3 (actinin alpha 3)
- MKNK2 (MAPK interacting serine/threonine kinase 2)
- BDKRB2 (bradykinin receptor B2)
- ADAR (adenosine deaminase RNA specific)
- MAST4 (microtubule associated serine/threonine kinase family member 4)
- LMO4 (LIM domain only 4)
- FAM221A (family with sequence similarity 221 member A)
- SLC36A4 (solute carrier family 36 member 4)
- MRGPRX3 (MAS related GPR family member X3)
- SRA1 (steroid receptor RNA activator 1)
- MUC3A (mucin 3A, cell surface associated)
- CLCNKA (chloride voltage-gated channel Ka)
- RFX1 (regulatory factor X1)
- BAZ2A (bromodomain adjacent to zinc finger domain 2A)
- BRCC3 (BRCA1/BRCA2-containing complex subunit 3)
- GNG7 (G protein subunit gamma 7)
- MYH3 (myosin heavy chain 3)
- SDK2 (sidekick cell adhesion molecule 2)
- DTNBP1 (dystrobrevin binding protein 1)
- KIF16B (kinesin family member 16B)
- MAU2 (MAU2 sister chromatid cohesion factor)
- NEFH (neurofilament heavy chain)
- MCOLN2 (mucolipin TRP cation channel 2)
- EP300 (EP300 lysine acetyltransferase)
- ZNF880 (zinc finger protein 880)
- TSLIG1 (tRNA splicing ligase complex subunit 1)
- B3GLCT (beta 3-glucosyltransferase)
- TMC2 (transmembrane channel like 2)
- FRYL (FRY like transcription coactivator)
- TMEM184A (transmembrane protein 184A)
- SAC3D1 (SAC3 domain containing 1)
- PSMD3 (proteasome 26S subunit, non-ATPase 3)
- ARHGAP6 (Rho GTPase activating protein 6)
- MUC4 (mucin 4, cell surface associated)
- HHLA1 (HHLA1 neighbor of OC90)
- OGA (O-GlcNAcase)
- RSPH14 (radial spoke head 14 homolog)
- DENND4C (DENN domain containing 4C)
- ATOSA (atos homolog A)
- APTX (aprataxin)
- NAE1 (NEDD8 activating enzyme E1 subunit 1)
- ART5 (ADP-ribosyltransferase 5)
- BUB1 (BUB1 mitotic checkpoint serine/threonine kinase)
- LY6G5C (lymphocyte antigen 6 family member G5C)
- SYPL1 (synaptophysin like 1)
- IKZF4 (IKAROS family zinc finger 4)
- TARBP1 (tRNA guanosine 2 -O-methyltransferase TARBP1)
- STK11IP (serine/threonine kinase 11 interacting protein)
- CXCR5 (C-X-C motif chemokine receptor 5)
- MAP3K4 (mitogen-activated protein kinase kinase kinase 4)
- CCNE1 (cyclin E1)
- EEF1A2 (eukaryotic translation elongation factor 1 alpha 2)
- RAB21 (RAB21, member RAS oncogene family)
- SHOC1 (shortage in chiasmata 1)
- FRG1 (FSHD region gene 1)
- TSC2 (TSC complex subunit 2)
- ESAM (endothelial cell adhesion molecule)
- MRPL42 (mitochondrial ribosomal protein L42)
- CEP104 (centrosomal protein 104)
- SPECC1 (sperm antigen with calponin homology and coiled-coil domains 1)
- KCNU1 (potassium calcium-activated channel subfamily U member 1)

Study: PMC10011543
